# tricuspid valve formation (GO:0003195)

Organism: Homo sapiens
Source: miEAA, GO Annotations indirect mature

microRNAs (15):
- hsa-miR-29b-3p
- hsa-miR-200c-3p
- hsa-miR-585-5p
- hsa-miR-4764-3p
- hsa-miR-500b-3p
- hsa-miR-4482-5p
- hsa-miR-6871-3p
- hsa-miR-423-3p
- hsa-miR-3130-5p
- hsa-miR-29a-3p
- hsa-miR-601
- hsa-miR-29c-3p
- hsa-miR-5682
- hsa-miR-183-5p
- hsa-miR-142-3p
